Organism: Homo sapiens
Source: DISEASES (Jensen lab), experiments channel; confidence from 1 to 5

Genes annotated directly: confidence 1, TIGA (50):
- ABCG1 (ATP binding cassette subfamily G member 1)
- ADGRE5 (adhesion G protein-coupled receptor E5)
- ANKRD60 (ankyrin repeat domain 60)
- APOB (apolipoprotein B)
- C9 (complement C9)
- CAPZA1 (capping actin protein of muscle Z-line subunit alpha 1)
- CIMIP1 (ciliary microtubule inner protein 1)
- CPLX4 (complexin 4)
- DAB2 (DAB adaptor protein 2)
- DDX39A (DExD-box helicase 39A)
- DDX52 (DExD-box helicase 52)
- DNAJB1 (DnaJ heat shock protein family (Hsp40) member B1)
- DOK2 (docking protein 2)
- EDDM13 (epididymal protein 13)
- ETAA1 (ETAA1 activator of ATR kinase)
- FLT3 (fms related receptor tyrosine kinase 3)
- GIPC1 (GIPC PDZ domain containing family member 1)
- GRP (gastrin releasing peptide)
- HNF1B (HNF1 homeobox B)
- HNF4G (hepatocyte nuclear factor 4 gamma)
- IL17A (interleukin 17A)
- IL17F (interleukin 17F)
- MCM3 (minichromosome maintenance complex component 3)
- MYC (MYC proto-oncogene, bHLH transcription factor)
- PKN1 (protein kinase N1)
- PRLHR (prolactin releasing hormone receptor)
- PTGER1 (prostaglandin E receptor 1)
- RAX (retina and anterior neural fold homeobox)
- SEC11C (SEC11 homolog C, signal peptidase complex subunit)
- ST7L (suppression of tumorigenicity 7 like)
- SUGCT (succinyl-CoA:glutarate-CoA transferase)
- TAFA5 (TAFA chemokine like family member 5)
- TDRD15 (tudor domain containing 15)
- TECR (trans-2,3-enoyl-CoA reductase)
- TFF1 (trefoil factor 1)
- TFF2 (trefoil factor 2)
- TFF3 (trefoil factor 3)
- TMPRSS3 (transmembrane serine protease 3)
- TP63 (tumor protein p63)
- TPRG1 (tumor protein p63 regulated 1)
- UBASH3A (ubiquitin associated and SH3 domain containing A)
- WNT2B (Wnt family member 2B)
- XBP1 (X-box binding protein 1)
- ZNF100 (zinc finger protein 100)
- ZNF429 (zinc finger protein 429)
- ZNF582 (zinc finger protein 582)
- ZNF583 (zinc finger protein 583)
- ZNRF3 (zinc and ring finger 3)
- ZSCAN5A (zinc finger and SCAN domain containing 5A)
- ZSCAN5C (zinc finger and SCAN domain containing 5C)

Genes annotated directly: confidence 2, TIGA (31):
- CFDP1 (chromatin remodeling protein CFDP1)
- AGRN (agrin)
- GBGT1 (globoside alpha-1,3-N-acetylgalactosaminyltransferase 1 (FORS blood group))
- CLPTM1L (CLPTM1 like)
- SURF2 (surfeit 2)
- RPL7A (ribosomal protein L7a)
- SLC6A3 (solute carrier family 6 member 3)
- SLC6A19 (solute carrier family 6 member 19)
- CTRB1 (chymotrypsinogen B1)
- SURF1 (SURF1 cytochrome c oxidase assembly factor)
- NR5A2 (nuclear receptor subfamily 5 group A member 2)
- TERT (telomerase reverse transcriptase)
- BCAR1 (BCAR1 scaffold protein, Cas family member)
- OBP2B (odorant binding protein 2B)
- SAMD11 (sterile alpha motif domain containing 11)
- ISG15 (ISG15 ubiquitin like modifier)
- KLHL17 (kelch like family member 17)
- BACH1 (BTB domain and CNC homolog 1)
- PDX1
- URAD (ureidoimidazoline (2-oxo-4-hydroxy-4-carboxy-5-) decarboxylase)
- CTRB2 (chymotrypsinogen B2)
- SLC6A18 (solute carrier family 6 member 18)
- MED22 (mediator complex subunit 22)
- SURF4 (surfeit 4)
- NOC2L (NOC2 like nucleolar associated transcriptional repressor)
- PERM1 (PPARGC1 and ESRR induced regulator, muscle 1)
- ZFP1 (ZFP1 zinc finger protein)
- PLEKHN1 (pleckstrin homology domain containing N1)
- HES4 (hes family bHLH transcription factor 4)
- SURF6 (surfeit 6)
- CDX2 (caudal type homeobox 2)

Term: pancreatic carcinoma
A pancreas cancer that derives from epithelial cells located in the exocrine pancreas.
Identifier: DOID:4905
Synonyms: carcinoma of pancreas; exocrine pancreas carcinoma; pancreatic acinar carcinoma
Parent terms: is a malignant exocrine pancreas neoplasm; is a carcinoma
